Transcription factor: ZNF30 (zinc finger protein 30)
Species: Homo sapiens
Database: ChEA3 tissue library, lymphatic
Content: genes co-expressed with the factor in samples of this tissue

Co-expressed genes (300):
ZNF582, RP11-305M3.2, PMS2P4, BTF3L4P2, RP11-108O10.8, MCTS2, RP11-396M11.1, BTBD8, BIN2P1, PLEKHN1, RP13-228J13.5, TSNAX, LDAH, TOB2P1, CDADC1, RP11-627K11.1, AL513412.1, AC012501.3, RP11-972K6.1, CTC-512J14.5, RP11-720N19.1, HNRNPA1P47, ALKBH1, EEF1A1P32, RIOX2,
SUMO1P3, MTMR8, TADA1, TBC1D29P, RPS27P14, ARMC2, LLFOS-48D6.2, FARS2, TMEM218, RP5-988G15.1, AL358852.1, SLC10A7, RP11-266L9.4, ZNF691, EXOC8, BROX, LEKR1, PPIAP13, RP5-1009N12.1, BZW1, LMAN2L, MTND1P32, BNIP2, TSSK6, CTD-3138B18.4,
AC006033.22, RP11-278C7.1, Z69890.1, UPRT, RPL36AP29, ZSWIM3, SDAD1P1, AC021016.7, SH3GL1P1, ANKRD13C, CICP18, RPL23AP46, RP11-277I20.3, SLC60A2P1, CTD-2583A14.9, RP11-556O9.4, KCNIP4, RPS12P20, RPL21P71, AC010412.1, AC022405.1, TUFMP1, ZC2HC1C, ZNF725P, TERF1P5,
RP11-40H20.5, RPL15P3, NECAP1P2, RP11-24B13.2, ZNF501, NDUFAF4P1, RHOXF2B, GIMAP6, AE000658.25, LIN52, XXYAC-YM21GA2.1, YBX1P4, AP000866.1, PIGV, TMEM14DP, CLP1, PMS2P5, RP11-674I16.2, TDRKH, MTCO3P13, RPS15AP6, RP11-336N8.3, PARS2, RP11-313M3.1, HACL1,
SNAI3, TAF13P2, RP3-522J7.5, PPIAL4A, ECEL1P1, RP11-330L19.1, ACTBP1, NLRP2B, RP11-512M8.5, POGLUT2, TBPL1, PSMD10, OSTCP5, AC107982.4, EEF1A1P10, AC067945.3, ACTG1P16, OVOL3, TMEM242, ANO7, ATPSCKMT, AK3P5, MIP, AC073610.5, TPT1P4,
EID3, SMPD2, SEPSECS, MTND4P14, ZNF613, CCT4P2, MED15P6, RP11-277I20.2, RP11-60C6.5, COMMD10, ZNF443, RP11-504P24.5, WBP1LP1, COP1P1, RP11-674I16.1, HMGN1P14, RP11-694O4.1, IFNL1, RETREG3, RP11-411B6.6, ENSAP2, RP13-347D8.7, GAPDHP28, CTD-2275D10.2, NTAN1P2,
DPY19L1P2, RPL4P6, RP11-793K1.1, PDE6H, MAP2K4P1, EEF1A1P2, RP11-76H14.2, MTCYBP3, CROT, RPL7P36, NOG, RP11-640B6.1, AC013262.1, UBTFL11, RARG, OCM, SNX14, LCE3D, SF3A3P2, ESYT1, LYPD4, BX255923.2, H1-8, OR8A2P, TRGV9,
AC022153.1, RP11-154D6.2, CSTF1, RP11-195F19.29, SACK1C, EEF1A1P14, HSPA8P11, RP11-51L5.3, TMOD4, ZNF209P, MTMR2, HMOX2, UBE2N, L34079.2, AL022067.1, TSSK1A, CD164, MIXL1, GTF2H5, UEVLD, AC009945.4, RP11-274J2.1, RP11-90H3.1, RP11-444J21.2, RP11-571M6.15,
HTATSF1P1, TRIM3, PSMC1P12, SENP7, KIT, EIF5A2, RP11-613C6.4, RP3-337H4.6, RP11-295B17.6, NRBF2P3, KRTAP21-4P, SLC25A35, AC129492.1, GALNTL5, NDUFAF4P4, RP11-727F15.14, RNF19BPX, DUTP6, RP11-209A2.1, CDC42, AC000367.1, RP11-204E4.4, RP11-188I24.1, ZBTB16, CIMAP2,
OR8B3, ZFYVE1, ARFGAP3, RPL15P1, NDRG3, RPS23P8, CCDC170, RPL5P14, ELOCP2, CTC-273B12.7, UBLCP1, RP11-307L3.2, EFHC2, NLRP9P1, ZNF847P, UBQLN4P2, AC073055.2, PHB1P1, APOBEC3D, NF1P5, DDX6P2, GLRX2, RP11-560G2.2, RP11-271K11.5, RP3-497J21.1,
STARD3NL, AC005758.1, PIGUP1, PERM1, PET117, OSTC, TRAPPC2P5, FASTKD3, AC002398.9, RP11-337A23.5, RP1-309K20.6, DNAJA1P3, RP11-638I2.10, OR7E125P, MTCO2P31, CTB-75G16.1, AC005336.5, REXO1L8P, CTD-2528L19.3, ZFP28, EEF1B2P5, HAUS6P1, BTF3L4P4, PPIAP24, CTD-2290C23.1,
COX5AP2, RPSAP12, ZBTB8OSP2, CTD-2290P7.1, RP4-612C19.1, GALC, WIPF3, RP11-577H5.1, ARL6, FRG2GP, CNN2P8, CTRL, PRKAA1, TMX3, RPL18AP8, TTLL10, CSF2RBP1, ABHD13, RP11-603K19.1, CICP23, TRIM13, HNRNPH3P1, TACC1P1, UBE2FP1, ATG5
